# optic nerve glioma

Organism: Danio rerio
Source: Alliance of Genome Resources disease annotations
Evidence codes: IEA electronic annotation

Glial cell derived tumors arising from the optic nerve, usually presenting in childhood.

Associated genes (2):
- nf1a (neurofibromin 1a): implicated via orthology, IEA based on NF1 (Hsa)
- nf1b (neurofibromin 1b): implicated via orthology, IEA based on NF1 (Hsa)

Identifier: DOID:4992
Synonyms: glioma of the optic nerve; Optic Glioma; optic gliomas; optic nerve gliomas
Parent terms: is a brain glioma; is a optic nerve neoplasm
